Organism: Rattus norvegicus
Source: Gene Ontology annotations
Aspect: biological process
Evidence codes: ISO sequence orthology

Genes annotated directly (1):
- Pou2f2 (POU class 2 homeobox 2): acts upstream of or within, ISO

Further genes annotated to more specific terms (40):
Pou2af1, Taok3, Itm2a, Nkx2-3, Notch2, Enpp1, Bcl3, St3gal1, Muc19, Rag2, Dock11, Lgals1, Plcg2, Dll1, Plcl2, Dock10, Dpp4, Mfng, Jmjd1c, Malt1, Gpr183, Cmtm7, C10h17orf99, Il6, Lfng,
Irf8, Slamf8, Adam10, Stat3, Cd19, Ada, Spi1, Lgals8, Nfkbiz, Nfatc1, Itfg2, Ptk2b, Phf14, Il21, Cdh17

GO term: mature B cell differentiation
The process in which transitional stage B cells acquire the specialized features of mature B cells in the spleen.
Identifier: GO:0002335
Synonyms: mature B lymphocyte differentiation; mature B-cell differentiation; mature B-lymphocyte differentiation
Parent terms: is a B cell differentiation
Child terms with annotated genes: B-1 B cell differentiation (7); mature B cell differentiation involved in immune response (34)
